Organism: Homo sapiens
Source: Enrichr library ARCHS4 TFs Coexp
Set type: genes whose expression correlates most with the named gene across public RNA-seq samples
Resource: http://amp.pharm.mssm.edu/archs4

Genes (299):
PCDHB15, CTC-444N24.9, NDUFA5, PFN2, ZCCHC12, TUBB2A, CD200, TRIM36, TUBB2B, NREP, CTNNA2, CSDC2, RAB2A, TERF2IP, TUBB2BP1, RP11-241F15.7, VTA1, NNAT, HSDL1, RIC3, WASF1, EPM2AIP1, WIPF3, GS1-124K5.12, MAGEL2,
GNG2, POU6F1, ZNF8-ERVK3-1, RPSAP70, LY6H, ATXN10, BTF3L4, NUDT10, CRMP1, ITFG1, RP11-815J4.7, CPLANE2, NOL4L, MYADML, SNX4, RP11-628J14.1, EIF4EP2, DNM3, ELAVL4, KBTBD6, PDCD7, SVBP, ZNF355P, C1orf216, ACTG1P2,
HCRT, PRKCZ, FAM110B, MAGED1, AASDHPPT, ST8SIA5, MAGED4B, DLX1, FNDC11, HDAC2, CRB1, ERGIC2, RP11-599B13.6, RP11-102M11.1, PJA1, ZFP1, AKAP7, FXYD6, VWC2, BNIP3P1, RO60, PPP2CA, ARMCX3, SP9, ARX,
FBXO16, RRN3P3, MAP1B, KLF7P1, SNX27, RBM4B, MACROH2A2, LUC7L, KLC1, ANKRD46, NYAP2, PDZRN4, MARCHF6, STMN1, AC007906.1, MPND, BEND5, ZNF397, PARP2, SARAF, ZNF333, OAZ2, ENO1P4, DTD1, GPM6A,
RP11-863K10.4, JPT1, YWHAQ, SIAH3, LHX6, TRIM2, BTBD8, PCDHB1, MAGED4, DPYSL5, POTEF, FAM241B, RP11-154D6.2, GPHN, MLLT11, RP11-768G7.1, SLC6A1, RP11-403B2.10, AP3B2, ZNF610, ARL2BP, KIFAP3, ZC2HC1A, NOL4, MAPK10,
RP3-415N12.1, MARCKSL1P2, CACFD1, RBBP4P1, GDAP1, WDR47, ARID4B, USP11, TRO, RADX, ANK3, ZNF426, POTEE, TBCC, ZNF737, ANKRD12, RP11-329A14.1, ATP6V1G2, PCDHB2, FEZ1, GPLD1, TBCB, H3-3B, YAE1, RUFY2,
TMEM35A, DLX2, CMAS, DNASE1, RALGPS1, NRXN3, INA, DNAJC7, IP6K2, TUBB4AP1, ZNF250, GAD1, SLITRK6, RP5-961K14.1, TDRD3, RAB33A, CXADR, CTC-338M12.13, TUBA1A, FAUP2, RP11-359E7.3, PTPN5, ZNF99, ST8SIA2, USP47,
ZNF454, TUBB3, PCDHA6, ACTL6B, RP11-108K3.5, PROKR2, PAFAH1B3, SVOP, TEX14BP, MTF2, CTD-2331H12.8, NARF, PAK5, VDAC2, NAP1L3, RBM18, ZDHHC8BP, CTD-2124B8.2, SP8, TERF1P4, PCDHB9, STOX1, WSB1, ZNF382, ZNF713,
ST7, C18orf32, HTR4, RAB1A, NUDT11, SPINK9, EID1, GSTA4, HMGN1P4, LRP12, RTN3, RP11-17M15.2, RBFOX2, IQCK, REEP1, DDX5, TNPO1P3, TAGLN3, CAVIN4, CATSPERH, NKIRAS2, SERINC1, ATP6V0E2, GNG4, LRRC27,
GALNT14, PNMA1, CTD-2521M24.4, ZNF285, GDAP1L1, NXPH2, ACTG1P11, ZNF688, TRAPPC13, RRAGB, RP11-179A10.2, KLF7, UCHL1, RSKR, SLC32A1, ZNF821, KLHL7, SLC16A14, PPP2R2B, ATAT1, TMX2-CTNND1, SSBP2, VPS35, UTP11, PKIA,
RIC8B, NXPH1, MAGEH1, TMEM213, IDH3G, CSTPP1, PNMA8A, TRGVB, LYRM2, UBE2A, ZKSCAN4, JAKMIP2, STK31, H3P44, ABHD14A, ZNF667, LHX8, TTC3, PIK3R3, EIF1B, FNBP1L, TSC22D1, NKIRAS1, ING4, ZNF627,
GAD2, KLHL9, KIFBP, TRAPPC11, RAD54L2, TCF4, RTN1, AC007560.1, VSTM2A, MORN4, PDE1A, SNTG1, CIAO1, COG1, SOX11, C17orf100, SOX6, LRFN5, SOX4, CETN3, ATL1, NKX2-1, GRIA4, RP11-603B24.1

Set: DLX6 human tf ARCHS4 coexpression
